IgE-binding protein
Homo sapiens, Human Protein Atlas

Genes (5):
- FCER1A (Fc epsilon receptor Ia)
- FCER1G (Fc epsilon receptor Ig)
- FCER2 (Fc epsilon receptor II)
- LGALS3 (galectin 3)
- MS4A2 (membrane spanning 4-domains A2)
